Set: endothelial cell development
Species: Homo sapiens
Database: Harmonizome dataset GO Biological Process Annotations 2015
Description: The progression of an endothelial cell over time, from its formation to the mature structure. (Gene Ontology, GO_0001885)
Link: http://amigo.geneontology.org/amigo/term/GO:0001885
Set type: biological process

Genes (31):
AFDN AGT CCM2 EZR F11R F2RL1 GPX1 GSTM3 HAPLN2 ICAM1 MARVELD2 MSN MYADM PDE2A PDE4D PPP1R16B RAB1A RAB1B RAP1A RAP1B RAP2B RAP2C RAPGEF1 RAPGEF2 RAPGEF3
RAPGEF6 RDX SOX18 TJP1 TJP2 VEZF1
